Organism: Mus musculus
Source: Gene Ontology annotations
Aspect: cellular component
Evidence codes: IBA biological aspect of ancestor; IDA direct assay; IEA electronic annotation; IGI genetic interaction; IPI physical interaction; ISA sequence alignment; ISO sequence orthology; ISS sequence or structural similarity; TAS traceable author statement

Genes annotated directly (23):
- Rbx1 (ring-box 1): part of, TAS PMID:10230407
- Fbxo8 (F-box protein 8): part of, IPI with Skp1 PMID:10531037
- Mib2: part of, IDA PMID:15824097
- Nedd4 (neural precursor cell expressed, developmentally down-regulated 4): part of, IPI with Rnf11 PMID:11042109
- Ring1 (ring finger protein 1): part of, IEA; IBA
- Rnf2 (ring finger protein 2): part of, IEA; ISS; IBA; ISO
- Rnf8 (ring finger protein 8): part of, ISS; IBA; IEA; ISO
- Ube4b (ubiquitination factor E4B): part of, TAS PMID:12504083; IEA
- Ubr2: part of, IGI with Ubr1 PMID:11689692; IBA; IEA
- Traf7 (TNF receptor-associated factor 7): part of, ISS; IBA; ISO
- Ube2v1 (ubiquitin-conjugating enzyme E2 variant 1): part of, ISS; ISO
- Rmnd5a (required for meiotic nuclear division 5 homolog A): part of, ISS; ISO
- Cblc (Cbl proto-oncogene c): part of, ISO PMID:11162497
- Fbxl12 (F-box and leucine-rich repeat protein 12): part of, IPI with Skp1 PMID:10531037
- Ubr1: part of, IGI with Ubr2 PMID:11689692; IBA; IEA
- Rnf11 (ring finger protein 11): part of, IPI with Nedd4 PMID:11042109; IBA; IEA; ISO
- Syvn1 (synovial apoptosis inhibitor 1, synoviolin): part of, ISO PMID:12459480
- Asb2 (ankyrin repeat and SOCS box-containing 2): part of, IEA; ISO; ISS
- Megf8 (multiple EGF-like-domains 8): part of, IDA PMID:32966817; IPI with Mgrn1 PMID:32966817
- Mgrn1 (mahogunin, ring finger 1): part of, IDA PMID:32966817; IPI with Megf8 PMID:32966817
- Ypel5 (yippee like 5): part of, IBA; ISO
- Itch: part of, ISA PMID:9462742
- Gid8 (GID complex subunit 8): part of, IBA; ISO

Genes annotated directly: part of, IEA; ISO (18):
- Dyrk2 (dual-specificity tyrosine phosphorylation regulated kinase 2)
- Fbxo4 (F-box protein 4)
- Gpr37 (G protein-coupled receptor 37)
- Ikbkg (inhibitor of kappaB kinase gamma)
- Kcmf1 (potassium channel modulatory factor 1)
- Rnf123 (ring finger protein 123)
- Rnf20 (ring finger protein 20)
- Rnf40 (ring finger protein 40)
- Smurf2
- Tifa (TRAF-interacting protein with forkhead-associated domain)
- Topors (topoisomerase I binding, arginine/serine-rich)
- Traf2 (TNF receptor-associated factor 2)
- Traf6 (TNF receptor-associated factor 6)
- Trim27 (tripartite motif-containing 27)
- Ube2c (ubiquitin-conjugating enzyme E2C)
- Ube2e1 (ubiquitin-conjugating enzyme E2E 1)
- Ube2j2 (ubiquitin-conjugating enzyme E2J 2)
- Ubr4

Genes annotated directly: part of, IEA (7):
Ube4a, Klhdc2, Elobl, Klhdc1, Eloc, Elob, Vhl

Genes annotated directly: part of, ISO; IEA (11):
- Med10 (mediator complex subunit 10)
- Med21 (mediator complex subunit 21)
- Med30 (mediator complex subunit 30)
- Brap (BRCA1 associated protein)
- Med31 (mediator complex subunit 31)
- Med1 (mediator complex subunit 1)
- Med17 (mediator complex subunit 17)
- Med11 (mediator complex subunit 11)
- Med7 (mediator complex subunit 7)
- Med12 (mediator complex subunit 12)
- Cdk8 (cyclin dependent kinase 8)

Genes annotated directly: part of, ISO (21):
Pex12, Ranbp10, Med23, Armc8, Pex10, Med18, Usp7, Med20, Pex2, Wdr26, Mkln1, Gid4, Ccnc, Med6, Med8, Dcun1d1, Brcc3, Maea, Med24, Med27, Ranbp9

Genes annotated directly: part of, ISS; IEA; ISO (7):
Bmi1, Cand1, Fbxo7, Rchy1, Rnf168, Stub1, Ube2n

Genes annotated directly: part of, IBA (16):
- Fem1al (fem-1 homolog A like)
- Abtb1 (ankyrin repeat and BTB domain containing 1)
- Fem1b (fem 1 homolog b)
- Fem1c (fem 1 homolog c)
- Ubr3
- Rnf19b (ring finger protein 19B)
- Arih2
- Rnf19a (ring finger protein 19A)
- Amfr (autocrine motility factor receptor)
- Ankib1 (ankyrin repeat and IBR domain containing 1)
- Rnf144a (ring finger protein 144A)
- Rnf217 (ring finger protein 217)
- Fem1a (fem 1 homolog a)
- Rnf144b (ring finger protein 144B)
- Arih1
- Rnf14 (ring finger protein 14)

Genes annotated directly: part of, IBA; IEA; ISO (5):
Prkn, Ube3d, Ubac1, Asb12, Asb1

Further genes annotated to more specific terms (299):
Ambra1, Amn1, Anapc1, Anapc10, Anapc11, Anapc13, Anapc15, Anapc16, Anapc2, Anapc4, Anapc5, Anapc7, Ankrd9, Appbp2, Armc5, Asb11, Asb14, Asb16, Asb17, Asb18, Asb4, Asb7, Asb9, Atg3, Aurkaip1,
Babam2, Bard1, Bcor, Brca1, Brca2, Brcc3dc, Btrc, Cacybp, Cbx2, Cbx4, Cbx6, Cbx7, Cbx8, Ccin, Ccnf, Cdc16, Cdc20, Cdc20b, Cdc23, Cdc26, Cdc27, Cdkn1b, Cks1b, Cks2, Commd1,
Cop1, Crbn, Cul1, Cul2, Cul3, Cul4a, Cul4b, Cul5, Cul7, Cul9, Dcaf1, Dcaf10, Dcaf11, Dcaf12, Dcaf12l1, Dcaf12l2, Dcaf13, Dcaf15, Dcaf17, Dcaf4, Dcaf5, Dcaf6, Dcaf7, Dcaf8, Dcaf8l,
Dda1, Ddb1, Ddb2, Depdc5, Det1, Dmac2, Dtl, Enc1, Ercc8, Erlec1, Fam8a1, Fbh1, Fbxl13, Fbxl14, Fbxl15, Fbxl16, Fbxl17, Fbxl19, Fbxl2, Fbxl20, Fbxl21, Fbxl22, Fbxl3, Fbxl4, Fbxl5,
Fbxl6, Fbxl7, Fbxl8, Fbxl9, Fbxo11, Fbxo15, Fbxo17, Fbxo2, Fbxo22, Fbxo24, Fbxo25, Fbxo27, Fbxo3, Fbxo31, Fbxo32, Fbxo39, Fbxo42, Fbxo44, Fbxo45, Fbxo46, Fbxo48, Fbxo6, Fbxo9, Fbxw11, Fbxw4,
Fbxw5, Fbxw7, Fbxw8, Fzr1, Gan, Glmn, Hdac6, Herpud1, Ipp, Ivns1abp, Katna1, Kbtbd12, Kbtbd13, Kbtbd2, Kbtbd3, Kbtbd6, Kbtbd7, Kbtbd8, Kctd10, Kctd13, Kctd17, Kctd2, Kctd5, Kdm2b, Keap1,
Klhdc10, Klhdc3, Klhl1, Klhl10, Klhl11, Klhl12, Klhl13, Klhl15, Klhl17, Klhl18, Klhl2, Klhl20, Klhl21, Klhl22, Klhl23, Klhl24, Klhl25, Klhl26, Klhl28, Klhl29, Klhl3, Klhl30, Klhl32, Klhl35, Klhl36,
Klhl38, Klhl4, Klhl40, Klhl41, Klhl42, Klhl6, Klhl7, Klhl8, Klhl9, Lrr1, Lrrc41, Lrrc58, Lrrc75a, Lztr1, Mad2l2, Nccrp1, Neurl2, Oog1, Oog2, Oog3, Os9, Otulin, Pcgf1, Pcgf2, Pcgf3,
Pcgf5, Pcgf6, Pcmtd1, Pdcd6, Pef1, Phc1, Phc2, Phc3, Plaa, Pnkp, Pramel1, Pramel11, Pramel12, Pramel13, Pramel14, Pramel15, Pramel16, Pramel18, Pramel19, Pramel20, Pramel21, Pramel22, Pramel23, Pramel24, Pramel25,
Pramel26, Pramel28, Pramel29, Pramel30, Pramel31, Pramel32, Pramel33, Pramel35, Pramel38, Pramel40, Pramel41, Pramel42, Pramel43, Pramel44, Pramel45, Pramel46, Pramel47, Pramel5, Pramel51, Pramel53, Pramel7, Rab40b, Rab40c, Rad18, Rad51,
Rbck1, Rhobtb2, Rmnd5b, Rnf31, Rnf7, Rnf7l, Samd11, Samd7, Sel1l, Sharpin, Siah1a, Skp1, Skp2, Socs2, Socs7, Spop, Spopfm2, Spopfm3, Spopl, Spsb1, Spsb2, Spsb3, Spsb4, Tdpoz1, Tdpoz2,
Tdpoz3, Tdpoz4, Tdpoz5, Tdpoz8, Tmem183a, Tnfaip1, Trim21, Trim63, Trpc4ap, Ube2a, Ube2b, Ube2j1, Ube2s, Usp47, Vcp, Wdr77, Wdtc1, Zer1, Zswim4, Zswim5, Zswim6, Zswim8, Zyg11a, Zyg11b

GO term: ubiquitin ligase complex
A protein complex that includes a ubiquitin-protein ligase and enables ubiquitin protein ligase activity. The complex also contains other proteins that may confer substrate specificity on the complex.
Identifier: GO:0000151
Parent terms: is a intracellular protein-containing complex; is a transferase complex
Child terms with annotated genes: nuclear ubiquitin ligase complex (48); cytoplasmic ubiquitin ligase complex (18); cullin-RING ubiquitin ligase complex (277); HULC complex (4); GID complex (7); LUBAC complex (4); Rad6-Rad18 complex (1); BRE1 E3 ubiquitin ligase complex (2); Parkin-FBXW7-Cul1 ubiquitin ligase complex (3)
